LINC02753
Homo sapiens, Enrichr library lncHUB lncRNA Co-Expression

Set type: genes whose expression correlates most with the named gene across public RNA-seq samples
Resource: https://amp.pharm.mssm.edu/lnchub/

Genes (100):
TAS2R30, GPR52, TNRC6B, TAS2R31, ZBTB7A, FAM135A, POU2F1, TMPPE, NFAT5, BRWD3, DSPP, MAP3K2, DGKH, ARL5B, CLDN20, NHLRC2, TRIM13, OR2D2, HAPSTR1, OR10A2, INTS6, TNFRSF11A, BRCA2, ROCK2, GAN,
ZNF805, SPDYE5, PLEKHA3, NCR3LG1, CXCL8, ZNF460, TAS2R4, SHPRH, KCNRG, HYCC2, PUS7L, ZDHHC20, XPO4, AKAP11, SMG1, MUC17, LPP, SPDYE2B, ZNF587B, SPDYE2, OR13H1, OR2D3, PHC3, CXCL5, N4BP2L2,
RBM15, GPR18, TCF7L2, GCNT7, ANKRD61, FRK, ARID2, SPDYE16, MUC3A, GDAP2, KMT2E, CATSPER2, SLC9C1, PBOV1, CD200R1L, TAS2R13, UBN2, TAS2R19, RC3H1, SLC60A2, TAS2R50, TAS2R3, SPATA31G1, INO80D, RBM41,
SLC30A7, BIRC6, FABP3, TYW5, ADAM20, DIP2C-AS1, C5orf63, AGO2, FSIP2, USF3, USP45, ARHGAP5, SUGT1, POU5F2, CDR1, PRSS48, C11orf42, OCLM, ONECUT2, LIN7C, PRRC2C, LCOR, VMP1, TAS2R46, SPDYE1
